# Blood-cd4-positive, Alpha-Beta T Cell

Organism: Homo sapiens
Source: Enrichr library Tabula Sapiens
Set type: marker genes of a cell type
Resource: https://tabula-sapiens-portal.ds.czbiohub.org/

Genes (100):
- ACTG1 (actin gamma 1)
- B2M (beta-2-microglobulin)
- BTG1 (BTG anti-proliferation factor 1)
- EEF1A1 (eukaryotic translation elongation factor 1 alpha 1)
- EEF1B2 (eukaryotic translation elongation factor 1 beta 2)
- EIF1 (eukaryotic translation initiation factor 1)
- FAU (FAU ubiquitin like and ribosomal protein S30 fusion)
- FTL (ferritin light chain)
- HLA-A (major histocompatibility complex, class I, A)
- HLA-B (major histocompatibility complex, class I, B)
- HLA-C (major histocompatibility complex, class I, C)
- IL32 (interleukin 32)
- LTB (lymphotoxin beta)
- MT-ATP6 (mitochondrially encoded ATP synthase 6)
- MT-CO1 (mitochondrially encoded cytochrome c oxidase I)
- MT-CO2 (mitochondrially encoded cytochrome c oxidase II)
- MT-CO3 (mitochondrially encoded cytochrome c oxidase III)
- MT-CYB (mitochondrially encoded cytochrome b)
- MT-ND1 (mitochondrially encoded NADH dehydrogenase 1)
- MT-ND2 (mitochondrially encoded NADH dehydrogenase 2)
- MT-ND3 (mitochondrially encoded NADH dehydrogenase 3)
- MT-ND4 (mitochondrially encoded NADH dehydrogenase 4)
- NACA (nascent polypeptide associated complex subunit alpha)
- PTMA (prothymosin alpha)
- RACK1 (receptor for activated C kinase 1)
- RPL10A (ribosomal protein L10a)
- RPL11 (ribosomal protein L11)
- RPL12 (ribosomal protein L12)
- RPL13A (ribosomal protein L13a)
- RPL14 (ribosomal protein L14)
- RPL15 (ribosomal protein L15)
- RPL18 (ribosomal protein L18)
- RPL18A (ribosomal protein L18a)
- RPL19 (ribosomal protein L19)
- RPL21 (ribosomal protein L21)
- RPL22 (ribosomal protein L22)
- RPL23A (ribosomal protein L23a)
- RPL26 (ribosomal protein L26)
- RPL27 (ribosomal protein L27)
- RPL27A (ribosomal protein L27a)
- RPL28 (ribosomal protein L28)
- RPL29 (ribosomal protein L29)
- RPL3 (ribosomal protein L3)
- RPL30 (ribosomal protein L30)
- RPL32 (ribosomal protein L32)
- RPL34 (ribosomal protein L34)
- RPL35 (ribosomal protein L35)
- RPL35A (ribosomal protein L35a)
- RPL36 (ribosomal protein L36)
- RPL37 (ribosomal protein L37)
- RPL37A (ribosomal protein L37a)
- RPL38 (ribosomal protein L38)
- RPL39 (ribosomal protein L39)
- RPL4 (ribosomal protein L4)
- RPL41 (ribosomal protein L41)
- RPL5 (ribosomal protein L5)
- RPL6 (ribosomal protein L6)
- RPL7 (ribosomal protein L7)
- RPL7A (ribosomal protein L7a)
- RPL8 (ribosomal protein L8)
- RPL9 (ribosomal protein L9)
- RPLP0 (ribosomal protein lateral stalk subunit P0)
- RPLP1 (ribosomal protein lateral stalk subunit P1)
- RPLP2 (ribosomal protein lateral stalk subunit P2)
- RPS10 (ribosomal protein S10)
- RPS11 (ribosomal protein S11)
- RPS13 (ribosomal protein S13)
- RPS14 (ribosomal protein S14)
- RPS15 (ribosomal protein S15)
- RPS15A (ribosomal protein S15a)
- RPS16 (ribosomal protein S16)
- RPS18 (ribosomal protein S18)
- RPS19 (ribosomal protein S19)
- RPS2 (ribosomal protein S2)
- RPS20 (ribosomal protein S20)
- RPS21 (ribosomal protein S21)
- RPS23 (ribosomal protein S23)
- RPS24 (ribosomal protein S24)
- RPS25 (ribosomal protein S25)
- RPS26 (ribosomal protein S26)
- RPS27 (ribosomal protein S27)
- RPS27A (ribosomal protein S27a)
- RPS28 (ribosomal protein S28)
- RPS29 (ribosomal protein S29)
- RPS3 (ribosomal protein S3)
- RPS3A (ribosomal protein S3A)
- RPS4X (ribosomal protein S4 X-linked)
- RPS5 (ribosomal protein S5)
- RPS6 (ribosomal protein S6)
- RPS7 (ribosomal protein S7)
- RPS8 (ribosomal protein S8)
- RPS9 (ribosomal protein S9)
- RPSA (ribosomal protein SA)
- S100A4 (S100 calcium binding protein A4)
- TMSB10 (thymosin beta 10)
- TMSB4X (thymosin beta 4 X-linked)
- TPT1 (tumor protein, translationally-controlled 1)
- TXNIP (thioredoxin interacting protein)
- UBA52 (ubiquitin A-52 residue ribosomal protein fusion product 1)
- VIM (vimentin)
